Organism: Homo sapiens
Source: DSigDB
Evidence: text mining of abstracts

Genes named with it (28):
- ABCA1 (ATP binding cassette subfamily A member 1): PMID 23212307, 21768777, 23564313, 24434509, 24434509
- ABCC10 (ATP binding cassette subfamily C member 10): PMID 24069321, 24481648, 19720054, 20696137, 22578167, 24726739
- ABCC2 (ATP binding cassette subfamily C member 2): PMID 22766462, 22766462, 20590635, 20374298, 22871336, 20080116
- ABCC3 (ATP binding cassette subfamily C member 3): PMID 23773525, 22868905, 21591727, 22871336, 20080116, 20829196
- ABCG2 (ATP binding cassette subfamily G member 2 (JR blood group)): PMID 21108606, 23415901, 23773525, 24481648, 21591727, 19720054
- ATP1B1 (ATPase Na+/K+ transporting subunit beta 1): PMID 24123785, 23305784, 22533905, 19960428, 22727780, 19944162
- BCL2 (BCL2 apoptosis regulator): PMID 21880871, 23152056, 22024133, 20841355, 22285225, 21127197
- BCL2L1 (BCL2 like 1): PMID 21880871, 22024133, 22116711, 20371726, 24434509
- CASP3 (caspase 3): PMID 21619051, 22044164, 21427056, 22116711, 22490379, 23212307
- CD4 (CD4 molecule): PMID 21209111, 23045581, 23372913, 23045592, 24379998
- CD68 (CD68 molecule): PMID 21663512, 21602260, 23182984, 24619759, 22783364, 23441221
- CDK1 (cyclin dependent kinase 1): PMID 22024133, 21652781, 23351311, 20682067, 20829196
- CDT1 (chromatin licensing and DNA replication factor 1): PMID 20799141, 21905209, 21905209, 22086980, 22489638, 22489638
- CSF3 (colony stimulating factor 3): PMID 22364733, 22614698, 21740297, 22296221, 22296221, 22296221
- CYCS (cytochrome c, somatic): PMID 20181182, 21427056, 22116711, 20576107, 23564313
- HBB (hemoglobin subunit beta): PMID 21331770, 23710384, 22871336, 22937306, 19935386
- MCL1 (MCL1 apoptosis regulator, BCL2 family member): PMID 23124152, 22024133, 23441221, 20576107, 21768777, 23056582
- NSG1 (neuronal vesicle trafficking associated 1): PMID 22244892, 22952952, 22933890, 21197417, 20682067
- PHETA1 (PH domain containing endocytic trafficking adaptor 1): PMID 23145786, 22201704, 24464802, 24464802, 24464802, 24751575
- PLXNA3 (plexin A3): PMID 20042378, 20846713, 21285900, 20136437, 24851109, 21079154
- PRDX2 (peroxiredoxin 2): PMID 19689431, 20947180, 22027597, 21414769, 24634217, 21462089
- RNASEH2A (ribonuclease H2 subunit A): PMID 20510207, 24335094, 23564313, 24225419, 24088727, 24088727
- SLC52A2 (solute carrier family 52 member 2): PMID 24044991, 23141776, 20041327, 20959500, 20959500
- SPAST (spastin): PMID 23264559, 23264559, 24857849, 24123785, 24123785, 24123785
- TNFRSF8 (TNF receptor superfamily member 8): PMID 24381772, 24023323, 24750367, 20669794, 20669794
- TP53 (tumor protein p53): PMID 21810677, 24821881, 20181182, 20482847, 20646066, 22517433
- TUBE1 (tubulin epsilon 1): PMID 21607276, 20978652, 23205267, 23973065, 20937594, 24434687
- UNG (uracil DNA glycosylase): PMID 21689203, 20579327, 20691028, 23440592, 23045915

Compound: Vinblastine sulfate
